# imb-1 (Importin N-terminal domain-containing protein)

Organism: Caenorhabditis elegans
Source: TFLink, small- and large-scale evidence

Targets (13):
anmt-2, aqp-9, chst-1, col-185, col-72, cox-6A, gcy-33, mrps-28, nhr-255, sec-15, sre-23, twk-5, wrt-3
